# Golgi to plasma membrane protein transport

Organism: Caenorhabditis elegans
Source: Gene Ontology annotations
Aspect: biological process
Evidence codes: IBA biological aspect of ancestor; IEA electronic annotation

The directed movement of proteins from the Golgi to the plasma membrane in transport vesicles that move from the trans-Golgi network to the plasma membrane. Golgi to plasma membrane transport precedes exocytosis.

Genes annotated directly (1):
- R12B2.2 (Golgin-45): involved in, IEA; IBA

Genes annotated directly: involved in, IBA (5):
nsf-1, phaf-1, T03F1.12, Y47G6A.18, Y54E10BR.2

Identifier: GO:0043001
Parent terms: is a Golgi to plasma membrane transport; is a protein transport; is a establishment of protein localization to plasma membrane; is a protein localization to plasma membrane
